# Pdcs, Liver

Organism: Mus musculus
Source: singleCellBase
Tissue: Liver

Markers, PMID 32888418 (7):
- Cd7 (CD7 antigen)
- Zeb2 (zinc finger E-box binding homeobox 2)
- Clec10a (C-type lectin domain family 10, member A)
- Ly6c2 (lymphocyte antigen 6 family memberC2)
- Irf8 (interferon regulatory factor 8)
- Siglech (sialic acid binding Ig-like lectin H)
- Tcf4 (transcription factor 4)

Papers: Osteopontin Expression Identifies a Subset of Recruited Macrophages Distinct from Kupffer Cells in the Fatty Liver
